# RNA metabolic process

Organism: Arabidopsis thaliana
Source: Gene Ontology annotations
Aspect: biological process
Further genes annotated only to more specific terms: 1757
Evidence codes: IDA direct assay; IEA electronic annotation; IEP expression pattern; IGI genetic interaction; IMP mutant phenotype; TAS traceable author statement

The cellular chemical reactions and pathways involving RNA, ribonucleic acid, one of the two main type of nucleic acid, consisting of a long, unbranched macromolecule formed from ribonucleotides joined in 3',5'-phosphodiester linkage.

Genes annotated directly (9):
- AT1G06790 (RNA polymerase Rpb7 N-terminal domain-containing protein): acts upstream of or within, IMP PMID:26865731
- ATSUV3 (ATP-dependent RNA helicase): acts upstream of or within, IDA PMID:10570936 | involved in, IEA
- CBP20 (CAP-binding protein 20): acts upstream of or within, TAS PMID:11867224
- HEN2 (RNA helicase, ATP-dependent, SK12/DOB1 protein): acts upstream of or within, TAS PMID:12119159
- LSM1A (Small nuclear ribonucleoprotein family protein): acts upstream of or within, IGI with LSM1B PMID:23221597
- LSM1B (Small nuclear ribonucleoprotein family protein): acts upstream of or within, IGI with LSM1A PMID:23221597
- LSM8 (Small nuclear ribonucleoprotein family protein): acts upstream of or within, IMP PMID:23221597
- PAC (pale cress protein (PAC)): acts upstream of or within, IEP PMID:28805278; IMP PMID:28805278
- PRH75 (DEAD box RNA helicase (PRH75)): acts upstream of or within, IDA PMID:23903319; TAS PMID:9121476

Genes annotated directly: involved in, IEA (40):
- MORF1 (multiple organellar RNA editing factor)
- AT2G37020 (Translin family protein)
- AT5G39840 (ATP-dependent RNA helicase)
- ABH1 (ARM repeat superfamily protein)
- AT1G53260 (uncharacterized protein)
- EMB25 (DEAD/DEAH box helicase)
- AT5G66520 (Tetratricopeptide repeat (TPR)-like superfamily protein)
- AT2G25100 (Polynucleotidyl transferase, ribonuclease H-like superfamily protein)
- MORF3 (plastid developmental protein DAG)
- LPA66 (Pentatricopeptide repeat (PPR) superfamily protein)
- AT4G20920 (double-stranded RNA-binding domain (DsRBD)-containing protein)
- SLO2 (Pentatricopeptide repeat (PPR) superfamily protein)
- AT4G38010 (Pentatricopeptide repeat (PPR-like) superfamily protein)
- AT2G02750 (Pentatricopeptide repeat (PPR) superfamily protein)
- AT3G03580 (Tetratricopeptide repeat (TPR)-like superfamily protein)
- GR-RBP3 (glycine-rich RNA-binding protein 3)
- OTP86 (Tetratricopeptide repeat (TPR)-like superfamily protein)
- MEE44 (Nucleotidyltransferase family protein)
- AT4G21065 (Tetratricopeptide repeat (TPR)-like superfamily protein)
- MORF9 (plastid developmental protein DAG)
- AT1G32580 (plastid developmental protein DAG)
- AT1G72530 (plastid developmental protein DAG)
- CRR21 (Tetratricopeptide repeat (TPR)-like superfamily protein)
- AT1G74400 (Tetratricopeptide repeat (TPR)-like superfamily protein)
- AT2G26970 (Polynucleotidyl transferase, ribonuclease H-like superfamily protein)
- GR-RBP5 (glycine-rich RNA-binding protein 5)
- MORF6 (plastid developmental protein DAG)
- MEF19 (mitochondrial editing factor 19)
- MORF4 (high molecular weight subunit-like glutenin)
- AT4G14170 (Pentatricopeptide repeat (PPR) superfamily protein)
- HEN1 (double-stranded RNA binding protein-related / DsRBD protein-like protein)
- AT5G66240 (Transducin/WD40 repeat-like superfamily protein)
- SE (C2H2 zinc-finger protein SERRATE (SE))
- AT2G01510 (Tetratricopeptide repeat (TPR)-like superfamily protein)
- MORF2
- AT1G03540 (Pentatricopeptide repeat (PPR-like) superfamily protein)
- AT5G16860 (Tetratricopeptide repeat (TPR)-like superfamily protein)
- AT3G08820 (Pentatricopeptide repeat (PPR) superfamily protein)
- RIP1 (cobalt ion binding protein)
- EMB3141 (Pentatricopeptide repeat (PPR-like) superfamily protein)

Identifier: GO:0016070
Synonyms: RNA metabolism
Parent terms: is a nucleic acid metabolic process
Child terms with annotated genes: mitochondrial RNA metabolic process (100); tRNA metabolic process (196); RNA catabolic process (132); RNA modification (395); miRNA metabolic process (11); mRNA metabolic process (531); rRNA metabolic process (275); snRNA metabolic process (25); sno(s)RNA metabolic process (15); RNA biosynthetic process (1425); RNA repair (1); antisense RNA metabolic process (5); RNA decapping (25)
